Set: BL6604 (CDC42EP3)
Species: Homo sapiens
Database: Harmonizome dataset NURSA Protein Complexes
Set type: protein complex
Association: protein-protein complex associations by identification of protein in complex recovered using IP-MS
Measurement: protein complex by immuno-precipitation followed by mass spectrometry

Genes (247):
RPS20, RPS2, IQGAP1, DNAJA2, RPL27, HSPA5, TUBA3E, CLASP2, EEF2, ELOB, FIS1, TRIM29, HNRNPU, NUCLEOLIN, RPL8, EIF4A2, RPL4, TACC3, RAD50, MYCBP, PRKDC, KARS1, SEC23B, RAD51, TUBB2A,
TRIM28, PABPC4, CLTC, LDHA, YWHAG, RPL31, HSP90AA1, DNAJB3P, RRN3, KIF14, AHNAK, TBC1D15, H2AC7, PPP1CB, ELOC, ANXA2, SNX29, ACTG1, SCYL2, DDIT4, TMPO, CCT2, DACT1, RPS4Y1, RPS3,
ARHGEF17, PCBP1, SRPK1, NHP2, CNOT12, TRAF7, TRRAP, RPL7A, NPM1, TKT, HSPA2, ZBTB14, EEF1A1, HNRNPM, TUBB3, ACTG2, RPS6, ESRP2, KIF2C, RALGAPA1, OTUD4, WNK1, SEC23A, BAG3, C4B,
PRDX1, TUBA4A, TRIP13, RPL21, PER1, RPS8, DDB1, CSNK1D, PKM, DDX3Y, TUBB6, PPAN-P2RY11, XPO1, TBL1Y, PRDX2, RPS3A, PC, EEF1A2, PRKAR2A, DNPEP, RPL7, ZCCHC8, CSNK1E, TUBB4B, HNRNPA2B1,
EIF4G1, LARS1, ZFC3H1, EPRS1, CAMSAP2, U2SURP, MAP3K2, BAG2, CSNK1A1, CAD, CCAR2, CRY2, TCF3, EPS15L1, YBX1, DSP, SQSTM1, TUBB7P, CNOT7, COPZ1, CEP192, RPL11, LRRC1, CPSF7, CAPRIN1,
DNAJA1, RARS1, GFOD2, RPL22, S100P, ARHGAP12, BAG6, ID3, ACTB, AIMP2, SEC16A, GAPDH, MRE11, RUVBL1, ANKRD53, TUBA1C, HSP90AB1, SEC13, RPS16, RPLP1, IARS1, AKAP8L, HSPB1, EEF1D, CNOT1,
CAMSAP1, CPAP, RALGAPB, H4C1, RRM2, EDC4, RPLP2, HMGN5, DKC1, TUBA1B, HSPA1B, HSPA1L, H2BC10, RPS17, MAP7, RPS27A, TFG, RILPL1, SIPA1L1, CTNND1, DNAH8, LSM12, RPS19, SEC24C, FASN,
RPS15A, HSPA8, IPO5, PDCD10, AKAP13, CNOT3, RUVBL2, HSPA4, MTCL2, UBAP2L, FAM120A, VARS1, HAUS6, AMBRA1, CENPN, CENPM, GAPVD1, NKIRAS2, XPOT, TUBB, RPS13, RPL3, DARS1, TMCO5A, LMTK2,
TACC1, KNSTRN, EPS15, GCN1, FCHO1, MTREX, UBA52, EXOSC10, KIF11, NUP35, ITGB2, TXN, CNOT2, RPL37A, MAP4, DYRK1A, PCBP2, H2AC8, LZTS2, HSPA6, PRPH, TUBGCP2, ANXA1, TRIM21, RPS25,
DCD, VIM, CCT3, RSBN1, RPL13, NAP1L4, HSPB8, MARS1, ATXN2L, USF3, CCT8, CNOT9, RPL10A, DCAF7, RPLP0, ACTC1, RPS7, TANC2, PATL1, CLASP1, NUFIP2, RPS14
